Phenotype: anal fin lepidotrichium
Species: Danio rerio
Database: ZFIN single-gene phenotypes, by affected structure or process
Description: Lepidotrichium which is part of the anal fin.
Identifier: ZFA:0001421
Synonyms: anal fin lepidotrichia; anal fin ray
Parent terms: is a lepidotrichium; part of anal fin skeleton
Aspect: zebrafish anatomy

Genes whose perturbation gives this phenotype (6):
- dml: (decreased amount) dml<tn8/+> ZDB-PUB-970108-4
- rspo2 (R-spondin 2): (decreased amount) rspo2<js201/js201> ZDB-PUB-141203-53
- vav2 (vav guanine nucleotide exchange factor 2): (decreased length) vav2<ty127/+> ZDB-PUB-970108-4; (decreased amount) vav2<ty127/+> ZDB-PUB-970108-4
- col22a1 (collagen, type XXII, alpha 1): (undulate) col22a1<j131/j131>; y1Tg/y1Tg ZDB-PUB-090616-31
- edar (ectodysplasin A receptor): (aplastic) edar<te370f/te370f> (TU) ZDB-PUB-081008-12
- eda (ectodysplasin A): (aplastic) eda<dt1261/dt1261> (TL) ZDB-PUB-081008-12
